# L-arginine transmembrane transport

Organism: Canis lupus familiaris
Source: Gene Ontology annotations
Aspect: biological process
Evidence codes: IBA biological aspect of ancestor; IEA electronic annotation; ISS sequence or structural similarity

The directed movement of L-arginine across a membrane.

Genes annotated directly (2):
- SLC66A1 (solute carrier family 66 member 1): involved in, IBA; IEA
- CLN3 (CLN3 lysosomal/endosomal transmembrane protein, battenin): involved in, IEA; ISS

Genes annotated directly: involved in, IEA (7):
LOC100683471, SLC25A2, SLC25A29, SLC38A4, SLC38A9, SLC7A1, SLC7A6

Further genes annotated to more specific terms (3):
- SLC22A2 (solute carrier family 22 member 2)
- SLC47A1 (solute carrier family 47 member 1)
- SLC7A2 (solute carrier family 7 member 2)

Identifier: GO:1903826
Parent terms: is a L-alpha-amino acid transmembrane transport; is a basic amino acid transmembrane transport
Child terms with annotated genes: L-arginine import across plasma membrane (4)
